Compound: CLIOXANIDE
Species: Homo sapiens
Database: DGIdb

Targets (7):
- GMNN (geminin DNA replication inhibitor): DTC
- GNAS (GNAS complex locus): DTC
- IDH1 (isocitrate dehydrogenase (NADP(+)) 1): DTC
- NFE2L2 (NFE2 like bZIP transcription factor 2): DTC
- NLRP3 (NLR family pyrin domain containing 3): DTC
- SMAD3 (SMAD family member 3): DTC
- TSHR (thyroid stimulating hormone receptor): DTC
